Organism: Homo sapiens
Source: miEAA, GO Annotations indirect mature

microRNAs (62):
hsa-miR-1225-3p hsa-miR-1233-3p hsa-miR-124-3p hsa-miR-125a-3p hsa-miR-125a-5p hsa-miR-125b-5p hsa-miR-1276 hsa-miR-1304-5p hsa-miR-143-3p hsa-miR-143-5p hsa-miR-1827 hsa-miR-199a-5p hsa-miR-205-5p hsa-miR-2113 hsa-miR-219a-2-3p hsa-miR-22-3p hsa-miR-223-5p hsa-miR-24-3p hsa-miR-2467-5p hsa-miR-301a-5p hsa-miR-3188 hsa-miR-323b-3p hsa-miR-331-3p hsa-miR-33a-3p hsa-miR-3679-3p
hsa-miR-3975 hsa-miR-4311 hsa-miR-4328 hsa-miR-4433a-3p hsa-miR-4446-5p hsa-miR-4649-3p hsa-miR-4698 hsa-miR-4722-5p hsa-miR-4732-5p hsa-miR-485-5p hsa-miR-548e-5p hsa-miR-5701 hsa-miR-583 hsa-miR-592 hsa-miR-597-5p hsa-miR-6507-5p hsa-miR-665 hsa-miR-6751-5p hsa-miR-6752-5p hsa-miR-6765-5p hsa-miR-6801-3p hsa-miR-6803-5p hsa-miR-6807-5p hsa-miR-6808-5p hsa-miR-6810-3p
hsa-miR-6826-3p hsa-miR-6832-5p hsa-miR-6835-5p hsa-miR-6840-3p hsa-miR-6842-5p hsa-miR-6884-5p hsa-miR-6893-5p hsa-miR-6894-5p hsa-miR-7109-3p hsa-miR-7110-5p hsa-miR-8063 hsa-miR-940

microRNA set: negative regulation of secretion (GO:0051048)
